# autosomal recessive distal renal tubular acidosis 3 with or without sensorineural hearing loss

Organism: Homo sapiens
Source: Rat Genome Database disease ontology annotations
Evidence codes: EXP inferred from experiment; IAGP association of genotype and phenotype; ISO sequence orthology

A renal tubular transport disease characterized by the failure of the kidney to produce an appropriately acid urine in the presence of systemic metabolic acidosis or after acid loading, due to failure of hydrogen ion secretion or bicarbonate reabsorption in the distal nephron that has material basis in homozygous mutation in the ATP6N1B gene on chromosome 7q34.

Genes annotated directly (2):
- ATP6V0A4 (ATPase H+ transporting V0 subunit a4): EXP from CTD; IAGP from ClinVar; IAGP from OMIM; 9 more
- SLC4A1 (solute carrier family 4 member 1 (Diego blood group)): ISO PMID:17409310

Identifier: DOID:0061166
Synonyms: distal renal tubular acidosis 3, autosomal recessive; DRTA3; RENAL TUBULAR ACIDOSIS, DISTAL, 3, WITH OR WITHOUT SENSORINEURAL HEARING LOSS; RTADR
Parent terms: is a autosomal recessive disease; is a sensorineural hearing loss; is a Distal Renal Tubular Acidosis
